Gene set: PMC6724602-mbc-30-1272-s006.xlsx-EGR1 Binding Sites-Egr1 EGR1
Species: Homo sapiens
Database: Enrichr library Rummagene transcription factors
Study: PMC6724602
Set type: gene sets mined from supplementary tables of open-access papers
Resource: https://rummagene.com/

Genes (16):
ARPC5, CCND1, CWC15, DLX2, EGR1, FUS, GPAM, NOC3L, POLR1G, RAB7A, RBMX, SFPQ, STMN1, XPO1, ZCCHC12, ZCCHC18
